Organism: Homo sapiens
Source: GenCC gene-disease validity submissions

Genes (2):
- PKD1 (polycystin 1, transient receptor potential channel interacting): strong (autosomal dominant, Genomics England PanelApp)
- PKHD1 (PKHD1 ciliary IPT domain containing fibrocystin/polyductin): supportive (autosomal recessive, Orphanet) PMID:24710345 PMID:26385851

Disease: Caroli disease
Identifier: MONDO:0010913
